microRNA set: Pptc7
Species: Mus musculus
Database: miEAA, miRTarBase mature

microRNAs (5):
- mmu-miR-7b-5p
- mmu-miR-541-5p
- mmu-miR-340-5p
- mmu-miR-190a-5p
- mmu-miR-324-3p
